posterior column ataxia-retinitis pigmentosa syndrome
Homo sapiens, GenCC gene-disease validity submissions

Identifier: MONDO:0012177

Genes (1):
- FLVCR1 (FLVCR choline and heme transporter 1): definitive (autosomal recessive, Illumina) PMID:21070897 PMID:27353947; strong (autosomal recessive, Labcorp Genetics (formerly Invitae)) PMID:21070897 PMID:21267618; supportive (autosomal recessive, Orphanet) PMID:20301317 PMID:21267618; definitive (autosomal recessive, G2P) PMID:9409377 PMID:21070897
